# positive regulation of membrane depolarization

Organism: Homo sapiens
Source: Gene Ontology annotations
Aspect: biological process
Evidence codes: IEA electronic annotation; TAS traceable author statement

Any process that activates or increases the frequency, rate or extent of membrane depolarization.

Genes annotated directly (4):
- CREB1 (cAMP responsive element binding protein 1): involved in, IEA
- KISS1 (KiSS-1 metastasis suppressor): involved in, TAS PMID:34939256
- GNAQ (G protein subunit alpha q): involved in, TAS PMID:34939256
- KISS1R (KISS1 receptor): involved in, TAS PMID:34939256

Further genes annotated to more specific terms (10):
ADCY10, ANK3, DCN, KDR, MLLT11, MYOC, PARP1, RANGRF, TRPM4, TSPO

Identifier: GO:1904181
Synonyms: up regulation of membrane depolarization; up-regulation of membrane depolarization; upregulation of membrane depolarization
Parent terms: is a regulation of membrane depolarization; is a positive regulation of biological process
Regulates: positively regulates membrane depolarization
Child terms with annotated genes: positive regulation of mitochondrial depolarization (7); positive regulation of membrane depolarization during cardiac muscle cell action potential (2); positive regulation of regulation of vascular associated smooth muscle cell membrane depolarization (1)
